Curated Gene Ontology annotations of one organism
Evidence codes: EXP inferred from experiment

cinnamate reductase activity (molecular function, GO:0043786)
- crdB (NADH:(hydroxy)cinnamate reductase subunit CrdB): enables, EXP PMID:38622093

Organism: Vibrio ruber DSM 16370
